pyroglutamyl-peptidase activity
Xenopus tropicalis, Gene Ontology annotations

Catalysis of the release of the N-terminal pyroglutamyl group from a peptide or protein.

Identifier: GO:0016920
Parent terms: is a cysteine-type peptidase activity; is a omega peptidase activity
Aspect: molecular function
Evidence codes: IEA electronic annotation

Genes annotated directly (3):
- pgpep1 (pyroglutamyl-peptidase I): enables, IEA
- pgpep1l (pyroglutamyl-peptidase I like): enables, IEA
- trhde (thyrotropin releasing hormone degrading enzyme): enables, IEA
